SIGLEC9 (Homo sapiens): relations recorded in curated interaction databases

SIGLEC9 interacts with BRICD5 (IntAct/BioGRID) [PMID 32296183]; LGALS3BP (BioGRID) [PMID 25320078]; NCAM1 (IntAct/BioGRID) [PMID 26186194, 28514442, 33961781]; NCS1 (IntAct/BioGRID) [PMID 32296183]; PTPN11 (BioGRID) [PMID 15703304]; PTPN6 (BioGRID) [PMID 15703304]; SFTPC (IntAct/BioGRID) [PMID 32296183]; TLR1 (IntAct) [PMID 25187624]; TLR10 (IntAct) [PMID 25187624]; TLR2 (IntAct) [PMID 25187624]; TLR3 (IntAct) [PMID 25187624]; TLR4 (IntAct) [PMID 25187624]; TLR5 (IntAct) [PMID 25187624]; TLR7 (IntAct) [PMID 25187624]; TLR8 (IntAct) [PMID 25187624]; TLR9 (IntAct) [PMID 25187624].